mir34b
Homo sapiens, Harmonizome dataset GeneRIF Biological Term Annotations

Set type: biological term
Association: gene-biological term associations from literature-supported statements describing functions of genes
Measurement: association by literature curation

Genes (15):
ING2, MET, MIR137, MIR200B, MIR210, MIR29A, MIR34A, MIR34B, MIR34C, MIR423, MIR9-1, MIR9-3, SMAD3, SNCA, TP53
